Organism: Macaca mulatta
Source: Gene Ontology annotations
Aspect: biological process
Evidence codes: IEA electronic annotation

Genes annotated directly (2):
- GIP (gastric inhibitory polypeptide): involved in, IEA
- GIPR (gastric inhibitory polypeptide receptor): involved in, IEA

GO term: gastric inhibitory peptide signaling pathway
A G protein-coupled receptor signaling pathway initiated by gastric inhibitory peptide (GIP) binding to its receptor on the surface of a target cell, and ending with the regulation of a downstream cellular process, e.g. transcription.
Identifier: GO:0038192
Synonyms: gastric inhibitory polypeptide receptor signaling pathway; GIP signaling; glucose-dependent insulinotropic polypeptide signaling
Parent terms: is a G protein-coupled receptor signaling pathway
